glycerol-3-phosphate dehydrogenase (quinone) activity
Mus musculus, Gene Ontology annotations

Catalysis of the reaction: sn-glycerol 3-phosphate + a quinone = glycerone phosphate + a quinol.

Identifier: GO:0004368
Parent terms: is a oxidoreductase activity, acting on the CH-OH group of donors, quinone or similar compound as acceptor
Aspect: molecular function
Evidence codes: IBA biological aspect of ancestor; IEA electronic annotation; IMP mutant phenotype; ISO sequence orthology; ISS sequence or structural similarity

Genes annotated directly (2):
- Gpd1 (glycerol-3-phosphate dehydrogenase 1 (soluble)): enables, ISO
- Gpd2 (glycerol phosphate dehydrogenase 2, mitochondrial): enables, IMP PMID:10636849; IMP (part of glycerol-3-phosphate shuttle) PMID:9974390; IEA; ISS; 2 more
